# cellular response to redox state

Organism: Homo sapiens
Source: Harmonizome dataset GO Biological Process Annotations 2015
Set type: biological process

Any process that results in a change in state or activity of a cell (in terms of movement, secretion, enzyme production, gene expression, etc.) as a result of a stimulus indicating redox state. Redox state refers to the balance of oxidized versus reduced forms of electron donors and acceptors in an organelle, cell or organ; plastoquinone, glutathione (GSH/GSSG), and nicotinamide nucleotides (NAD+/NADH and NADP+/NADPH) are among the most important. (Gene Ontology, GO_0071461)

Genes (1):
VASN

Link: http://amigo.geneontology.org/amigo/term/GO:0071461
